GO term: CD8-positive, alpha-beta T cell lineage commitment
Species: Sus scrofa
Database: Gene Ontology annotations
Description: The process in which an immature T cell becomes committed to becoming a CD8-positive, alpha-beta T cell.
Identifier: GO:0043375
Synonyms: CD8-positive, alpha-beta T cell fate commitment; CD8-positive, alpha-beta T lymphocyte lineage commitment; CD8-positive, alpha-beta T-cell lineage commitment; CD8-positive, alpha-beta T-lymphocyte lineage commitment
Parent terms: is a alpha-beta T cell lineage commitment; is a CD4-positive or CD8-positive, alpha-beta T cell lineage commitment; part of CD8-positive, alpha-beta T cell differentiation
Aspect: biological process
Evidence codes: IEA electronic annotation

Genes annotated directly (1):
- TOX (thymocyte selection associated high mobility group box): involved in, IEA
